Foveal hyperpigmentation
Homo sapiens, Human Phenotype Ontology gene annotations

Increased amount of pigmentation in the fovea.

Identifier: HP:0008001
Parent terms: is a Abnormal foveal pigmentation

Genes with this phenotype in their diseases (4):
- CTNNA1 (catenin alpha 1): patterned macular dystrophy 2 (OMIM:608970, 3/14)
- IMPG1 (interphotoreceptor matrix proteoglycan 1): retinitis pigmentosa 91 (OMIM:153870)
- RAB28 (RAB28, member RAS oncogene family): cone-rod dystrophy 18 (OMIM:615374, 3/4)
- SLC38A8 (solute carrier family 38 member 8): foveal hypoplasia - optic nerve decussation defect - anterior segment dysgenesis syndrome (OMIM:609218)
